Female germ cell nucleus
Homo sapiens, Enrichr library Jensen COMPARTMENTS

Set type: proteins located in a subcellular compartment
Resource: http://compartments.jensenlab.org/

Genes (325):
ACOT7, ADCY9, AKAP10, AKT1, ALB, ALDH7A1, AMH, AREG, ARHGEF12, ASTL, ATIC, ATP5F1C, ATP5PB, AURKA, AURKB, AVEN, BMP10, BMP15, BRD7, BTC, BUB1, BUB1B, BUB3, CALM1, CALM2,
CALM3, CAMKK2, CBARP, CBS, CCNB1, CCNB2, CCNJ, CCNO, CCRL2, CDC25B, CDC25C, CDK1, CDK2, CDK7, CDX2, CFAP20, CLTA, CNTLN, COIL, COL27A1, CPEB1, CRYM, CSNK2A1, CXXC1, CYP19A1,
CYP51A1, DAZL, DEXI, DMRTA1, DND1, DNMT1, DNMT3A, DNMT3B, DNMT3L, DPPA2, DPPA3, DPPA4, DUSP1, DUSP3, DUSP6, DYNLL1, DYNLT3, EBF3, EGF, EGFR, EGR4, EIF4ENIF1, EREG, ESR1, FABP6,
FANK1, FBL, FBXO43, FBXO5, FGD3, FIGLA, FOLR2, FRRS1L, FSHR, FST, FZR1, GAS6, GBX1, GDF9, GJA1, GJA4, GJB1, GLMN, GNRH1, GNRH2, GOLGA2, GPER1, GPR149, GPR3, GTSF1,
H1-0, H1-8, H2AB1, H2AC18, H2AC20, H4C1, H4C11, H4C12, H4C13, H4C14, H4C15, H4C16, H4C2, H4C3, H4C4, H4C5, H4C6, H4C8, H4C9, HAS2, HDAC1, HOOK1, HOXA4, HOXC6, HOXC9,
HPGDS, HRAS, HSA-LET-7A-5P, HSA-LET-7D-5P, HSA-LET-7E-5P, HSA-LET-7I-5P, HSA-MIR-10A-5P, HSA-MIR-10B-5P, HSA-MIR-146B-5P, HSA-MIR-212-3P, HSA-MIR-23B-3P, HSA-MIR-30C-5P, HSA-MIR-30D-5P, HSA-MIR-335-5P, HSA-MIR-342-3P, HSA-MIR-424-5P, HSA-MIR-574-3P, HSD3B7, HTR7, IFNGR2, IGF1, IGF2, IGF2R, INCENP, INS,
IRX2-DT, JAG2, JMJD1C, JMY, KASH5, KCNQ1OT1, KHDC3L, KIF11, KITLG, KPNA6, KPNA7, KSR1, LHCGR, LIN28A, LINS1, MAP2K1, MAP2K7, MAPK1, MAPK14, MAPK15, MAPK1IP1L, MAPK3, MARF1, MASTL, MBD3,
MBP, MED18, MEG3, MEST, MGAM, MGLL, MIGA1, MKNK2, MLYCD, MTRF1L, MYC, NANOG, NCAPD2, NCAPD3, NCAPH, NEK11, NLRP5, NLRP7, NLRP9, NOBOX, NPBWR2, NPM1, NPM2, NPM3, NPPC,
NRF1, NUCLEOLIN, NUF2, NUMA1, OOSP1, PABPC1L, PAPOLB, PAQR7, PAQR8, PCNT, PDE3A, PDE4A, PDE4D, PDE4DIP, PDE9A, PES1, PGF, PGR, PGRMC1, PHF20, PIK3CG, PIWIL3, PKMYT1, PLA2G4C, PLA2G6,
PLAT, PLCB1, PLK1, PLK4, POLR1E, POU5F1, PPP1CB, PPP1CC, PPP1R7, PPP2R1A, PRDM14, PRKAB1, PRL, PRPS1, PRPS1L1, PSMB6, PTDSS1, PTGER2, PTGER4, PTGS2, PTPA, PTPN4, PTTG1, RAF1, RAPGEF3,
RAPGEF4, RBKS, RHCG, RHOBTB2, RPS6, RPS6KA1, RPS6KA2, RPS6KA3, SCAMP4, SEBOX, SELPLG, SERPINB5, SERPINB6, SIRT1, SLBP, SLC16A3, SLC25A31, SLC30A6, SLC30A7, SLC30A9, SLC39A10, SLC39A12, SLC39A13, SLC39A7, SLC39A9,
SLC4A2, SLC6A9, SLC7A6, SMC1B, SMC2, SMC3, SMYD3, SNRNP27, SNRPN, SPAG1, SPATA16, SPIN1, SRSF2, ST3GAL2, STAG3, STAU2, STIM1, SUCLG1, SYCP3, TACC3, TAF1A, TAF2, TAF6, TBP, TDRKH,
TET3, TLE6, TMEM115, TNFAIP6, TOP1, TPR, TRIB2, TRIM37, TRPC7, TSLIG2, U5, WEE1, WEE2, WHAMM, XK, YBX2, ZAR1, ZCCHC7, ZFTRAF1, ZP1, ZP2, ZP3, ZP4, ZSCAN4, ZSWIM2
